Relations of Homo sapiens OXA1L in curated interaction databases, through Pathway Commons

OXA1L interacts with AAR2 (BioGRID) [PMID 28515276]; AARS2 (BioGRID) [PMID 34079125]; ABCC2 (BioGRID) [PMID 22939629]; ACAD9 (BioGRID) [PMID 32877691]; AGO2 (IntAct) [PMID 17932509]; APLNR (BioGRID) [PMID 33961781]; APOO (BioGRID) [PMID 32877691]; ARF6 (BioGRID) [PMID 34079125]; ATAD3B (IntAct) [PMID 22453275]; ATP2A3 (BioGRID) [PMID 33961781]; ATP5F1B (BioGRID) [PMID 22939629]; AUH (BioGRID) [PMID 32877691]; BSG (BioGRID) [PMID 34709727]; CBLC (IntAct/BioGRID) [PMID 21988832]; CCDC90B (BioGRID) [PMID 32877691]; CCNF (BioGRID) [PMID 36114006]; CFTR (IntAct) [PMID 36012204]; CHCHD10 (BioGRID) [PMID 27499296]; CLEC16A (BioGRID) [PMID 36538041]; CLPP (BioGRID) [PMID 31056398]; CMKLR1 (BioGRID) [PMID 33961781]; COQ9 (BioGRID) [PMID 27499296]; COX15 (BioGRID) [PMID 32877691]; COX8A (BioGRID) [PMID 34079125]; CS (BioGRID) [PMID 32877691, 34079125].
OXA1L interacts with CTNNB1 (BioGRID) [PMID 27684187]; CUL3 (BioGRID) [PMID 35563538]; CUL7 (BioGRID) [PMID 31343991]; CXCR4 (BioGRID) [PMID 33961781]; DERL1 (BioGRID) [PMID 34079125]; DNAJA3 (BioGRID) [PMID 33957083]; DNAJC15 (BioGRID) [PMID 33957083]; DNAJC28 (BioGRID) [PMID 33957083]; EDNRA (BioGRID) [PMID 33961781]; EGLN3 (BioGRID) [PMID 26972000]; EMC1 (BioGRID) [PMID 27342126]; ESR2 (BioGRID) [PMID 29509190]; EXD2 (BioGRID) [PMID 32877691]; EYA2 (BioGRID) [PMID 27432908]; F2RL1 (BioGRID) [PMID 33961781]; FAF2 (BioGRID) [PMID 22939629]; FASTKD3 (BioGRID) [PMID 32877691]; FFAR1 (BioGRID) [PMID 33961781]; FOXA1 (BioGRID) [PMID 30572598]; FPR1 (BioGRID) [PMID 33961781]; FPR2 (BioGRID) [PMID 33961781]; FRMD3 (IntAct/BioGRID) [PMID 24366813]; GADD45GIP1 (BioGRID) [PMID 33961781]; GAN (BioGRID) [PMID 26460568]; GATD3 (BioGRID) [PMID 32877691].
OXA1L interacts with GFM1 (BioGRID) [PMID 32877691]; GFM2 (BioGRID) [PMID 32877691]; GPR182 (BioGRID) [PMID 33961781]; GPR35 (BioGRID) [PMID 33961781]; GPR55 (BioGRID) [PMID 33961781]; HSCB (IntAct/BioGRID) [PMID 28380382, 33957083]; HTR1B (BioGRID) [PMID 33961781]; HULC (BioGRID) [PMID 32572027]; IFT70B (IntAct/BioGRID) [PMID 27173435]; IKBIP (BioGRID) [PMID 22939629]; ILK (IntAct/BioGRID) [PMID 25852190]; IMMP2L (IntAct/BioGRID) [PMID 31617661]; KAT5 (IntAct) [PMID 32814053]; LATS2 (IntAct/BioGRID) [PMID 32707033]; LMO3 (IntAct) [PMID 32814053]; LONP1 (BioGRID) [PMID 32877691]; LPAR1 (BioGRID) [PMID 33961781]; LRPPRC (BioGRID) [PMID 32877691]; LRRK2 (IntAct) [PMID 31046837]; MCU (BioGRID) [PMID 32877691]; MCUB (BioGRID) [PMID 32877691]; MCUR1 (BioGRID) [PMID 32877691]; MDH2 (BioGRID) [PMID 32877691]; METTL15 (BioGRID) [PMID 32877691]; MGARP (BioGRID) [PMID 33961781].
OXA1L interacts with MOV10 (BioGRID) [PMID 22658674]; MRPL12 (BioGRID) [PMID 33961781]; MRPL13 (BioGRID) [PMID 20601428, 33961781]; MRPL18 (BioGRID) [PMID 33961781]; MRPL2 (BioGRID) [PMID 33961781]; MRPL20 (BioGRID) [PMID 20601428]; MRPL23 (BioGRID) [PMID 22939629]; MRPL27 (BioGRID) [PMID 33961781]; MRPL28 (BioGRID) [PMID 20601428]; MRPL30 (BioGRID) [PMID 33961781]; MRPL37 (BioGRID) [PMID 33961781]; MRPL4 (BioGRID) [PMID 33961781]; MRPL42 (BioGRID) [PMID 33961781]; MRPL48 (BioGRID) [PMID 20601428]; MRPL49 (BioGRID) [PMID 20601428]; MRPL50 (IntAct/BioGRID) [PMID 26496610, 33961781]; MRPL51 (BioGRID) [PMID 20601428]; MRPL52 (BioGRID) [PMID 33961781]; MRPL53 (BioGRID) [PMID 33961781]; MRPL58 (IntAct/BioGRID) [PMID 20186120]; MRPS30 (BioGRID) [PMID 33961781]; MTCH2 (BioGRID) [PMID 27684187]; MTIF2 (BioGRID) [PMID 32877691]; MTIF3 (BioGRID) [PMID 32877691]; MTM1 (BioGRID) [PMID 27432908].
OXA1L interacts with MTNAP1 (BioGRID) [PMID 32877691]; MTRES1 (BioGRID) [PMID 32877691]; MTRFR (BioGRID) [PMID 32877691]; NDUFA4 (BioGRID) [PMID 27499296]; NR2C2 (BioGRID) [PMID 30463901]; NRP1 (BioGRID) [PMID 34709727]; NXF1 (BioGRID) [PMID 22658674]; P2RY8 (BioGRID) [PMID 33961781]; PARL (IntAct/BioGRID) [PMID 31617661]; PDHA1 (BioGRID) [PMID 34079125]; PLEKHA4 (BioGRID) [PMID 31091453]; PMPCA (BioGRID) [PMID 32877691]; PMPCB (BioGRID) [PMID 32877691]; PPP1R15A (IntAct) [PMID 29109149]; PRKCA (IntAct) [PMID 32814053]; PTPMT1 (BioGRID) [PMID 27499296]; RHOG (BioGRID) [PMID 31871319]; RHOT2 (BioGRID) [PMID 22939629]; RMND1 (BioGRID) [PMID 32877691]; RNF113A (BioGRID) [PMID 35819319]; RNF4 (BioGRID) [PMID 29180619]; SDHB (BioGRID) [PMID 22939629]; SETDB1 (IntAct) [PMID 32814053]; SLC1A1 (BioGRID) [PMID 33961781]; SLC22A18 (BioGRID) [PMID 33961781].
OXA1L interacts with SLC25A51 (BioGRID) [PMID 32877691]; SLC2A1 (BioGRID) [PMID 33961781]; SLC6A5 (BioGRID) [PMID 33961781]; SSBP1 (BioGRID) [PMID 32877691]; SURF1 (BioGRID) [PMID 32877691]; TACO1 (BioGRID) [PMID 32877691]; TBRG4 (BioGRID) [PMID 32877691]; TIPARP (BioGRID) [PMID 35439318]; TMEM150A (BioGRID) [PMID 33961781]; TMEM184A (BioGRID) [PMID 33961781]; TMEM70 (BioGRID) [PMID 32877691]; TNFSF8 (BioGRID) [PMID 33961781]; TOMM40 (BioGRID) [PMID 22939629]; TRAP1 (BioGRID) [PMID 34079125]; TRIM25 (BioGRID) [PMID 29117863]; TRIM67 (BioGRID) [PMID 36215168]; TRUB2 (BioGRID) [PMID 32877691]; TSFM (BioGRID) [PMID 32877691]; UBE2L6 (BioGRID) [PMID 27684187]; VIPR1 (BioGRID) [PMID 33961781]; VIPR2 (BioGRID) [PMID 33961781]; YWHAG (IntAct) [PMID 32814053]; ZRANB1 (BioGRID) [PMID 35944360].